SMARCC1 (SWI/SNF related BAF chromatin remodeling complex subunit C1) (part 7 of 9)
Homo sapiens, GTRD 20.06

Method: at least one ChIP-seq meta-cluster of the factor in the promoter, -1000 to +100 bp from the transcription start site

Bound genes, continued:
MBOAT4 MBOAT7 MBP MBTD1 MBTPS1 MBTPS2 MC1R MC3R MC5R MCAM MCAT MCC MCCC1 MCCC2 MCEE MCF2 MCF2L MCF2L2 MCF2L2P1 MCFD2 MCHR1 MCHR2-AS1 MCIDAS MCL1 MCM10
MCM2 MCM3 MCM3AP MCM3AP-AS1 MCM4 MCM5 MCM6 MCM7 MCM8 MCM8-AS1 MCM9 MCMBP MCMDC2 MCOLN1 MCOLN2 MCOLN3 MCPH1 MCPH1-DT MCRIP1 MCRIP2 MCRS1 MCTP1 MCTP2 MCTS1 MCTS2
MCU MCUB MCUR1 MDC1 MDFI MDFIC MDGA1 MDH1 MDH1B MDH2 MDK MDM2 MDM4 MDN1 MDP1 MDS2 ME1 ME2 ME3 MEA1 MEAF6 MEAK7 MECOM MECOM-AS1 MECP2
MECR MED1 MED10 MED11 MED12 MED12L MED13 MED13L MED14 MED15 MED15P5 MED15P9 MED16 MED17 MED18 MED19 MED20 MED21 MED22 MED23 MED24 MED25 MED26 MED27 MED28
MED28-DT MED29 MED30 MED31 MED4 MED6 MED7 MED8 MED9 MEF2A MEF2C MEF2C-AS1 MEF2C-AS2 MEF2D MEFV MEG3 MEGF10 MEGF11 MEGF6 MEGF8 MEGF9 MEI1 MEIG1 MEIKIN MEIOB
MEIOC MEIS1 MEIS1-AS2 MEIS2 MEIS3 MELK MELTF MELTF-AS1 MEMO1 MEMO1P4 MEN1 MEOX1 MEOX2 MEPCE MERTK MESD MESP1 MESP2 MEST MESTIT1 MET METAP1 METAP1D METAP2 Metazoa_SRP
METRN METRNL METTL1 METTL13 METTL14 METTL14-DT METTL15 METTL16 METTL17 METTL18 METTL21A METTL22 METTL23 METTL24 METTL25 METTL25B METTL26 METTL27 METTL2A METTL2B METTL3 METTL4 METTL5 METTL5P4 METTL6
METTL8 METTL9 MEX3A MEX3B MEX3C MEX3D MFAP1 MFAP2 MFAP3 MFAP4 MFAP5 MFF MFF-DT MFGE8 MFHAS1 MFN1 MFN2 MFNG MFSD1 MFSD11 MFSD12 MFSD2A MFSD2B MFSD6 MFSD8
MGA MGAM2 MGARP MGAT1 MGAT2 MGAT3 MGAT4A MGAT4B MGAT4EP MGAT5 MGAT5B MGC12916 MGC16275 MGC27382 MGLL MGME1 MGMT MGP MGRN1 MGST1 MGST2 MGST3 MHENCR MIA2 MIA2-AS1
MIA3 MIAT MIATNB MIB1 MIB2 MICA MICAL1 MICAL2 MICAL3 MICALL1 MICALL2 MICB MICOS10 MICOS10-DT MICOS13 MICU1 MICU2 MICU3 MID1 MID1IP1 MID2 MIDEAS MIDEAS-AS1 MIDN MIEF1
MIEF2 MIEN1 MIER1 MIER2 MIER3 MIF MIF4GD MIF4GD-DT MIGA1 MIGA2 MIIP MILIP MILR1 MIMS1 MIMS2 MIMT1 MINAR1 MINAR2 MINCR MINDY1 MINDY2 MINDY2-DT MINDY3 MINDY4 MINK1
MINPP1 MIOS MIOX MIPEP MIPEPP3 MIPOL1 MIR1-1 MIR1-1HG MIR100HG MIR106AHG MIR1203 MIR1206 MIR1207 MIR1208 MIR1224 MIR1238 MIR124-1HG MIR124-2HG MIR124-3 MIR1243 MIR1245A MIR1245B MIR1249 MIR1250 MIR1251
MIR1252 MIR1255B2 MIR1258 MIR125B1 MIR125B2 MIR1260B MIR1269A MIR1269B MIR1273C MIR128-1 MIR1283-2 MIR1284 MIR1288 MIR1289-1 MIR1289-2 MIR129-2 MIR1293 MIR1294 MIR1302-3 MIR130A MIR130AHG MIR132 MIR1322 MIR133A1HG MIR135B
MIR137HG MIR138-2 MIR141 MIR142HG MIR145 MIR1470 MIR1471 MIR148A MIR148B MIR150 MIR153-1 MIR153-2 MIR1538 MIR155HG MIR15B MIR16-1 MIR16-2 MIR17HG MIR181A1 MIR181A2HG MIR181B1 MIR181C MIR181D MIR182 MIR185
MIR188 MIR190B MIR191 MIR1915 MIR1915HG MIR193A MIR193B MIR193BHG MIR194-2HG MIR196A2 MIR1972-1 MIR1976 MIR199A1 MIR199A2 MIR199B MIR200B MIR200C MIR200CHG MIR202HG MIR203A MIR205HG MIR210 MIR210HG MIR211 MIR2113HG
MIR2115 MIR2117HG MIR212 MIR219A1 MIR219A2HG MIR222 MIR223HG MIR2278 MIR22HG MIR23A MIR27A MIR298 MIR301B MIR302A MIR302C MIR302CHG MIR302D MIR30A MIR30D MIR3115 MIR3116-1 MIR3120 MIR3124 MIR3129 MIR3131
MIR3141 MIR3142 MIR3142HG MIR3143 MIR3145 MIR3146 MIR3147 MIR3147HG MIR3148 MIR3150BHG MIR3153 MIR3154 MIR3155A MIR3158-2 MIR3160-1 MIR3161 MIR3165 MIR3168 MIR3170 MIR3176 MIR3178 MIR3180-4 MIR3180-5 MIR3181 MIR3185
MIR3188 MIR3189 MIR3190 MIR3193 MIR3195 MIR3196 MIR3197 MIR3199-2 MIR31HG MIR3202-2 MIR320A MIR320C1 MIR326 MIR338 MIR339 MIR345 MIR34AHG MIR34B MIR34C MIR3611 MIR3613 MIR3617 MIR3621 MIR3622B MIR3646
MIR3649 MIR3650 MIR3651 MIR3659HG MIR365A MIR365BHG MIR3661 MIR3663 MIR3664 MIR3665 MIR3666 MIR3667HG MIR3668 MIR367 MIR3678 MIR3680-1 MIR3680-2 MIR3681HG MIR3684 MIR3686 MIR3688-2 MIR3713 MIR375 MIR378A MIR378D1
MIR378D2HG MIR383 MIR3909 MIR3912 MIR3913-1 MIR3914-1 MIR3914-2 MIR3919 MIR3921 MIR3925 MIR3926-1 MIR3926-2 MIR3928 MIR3934 MIR3936 MIR3936HG MIR3937 MIR3939 MIR3945 MIR3945HG MIR3973 MIR425 MIR4251 MIR4256 MIR4257
MIR4258 MIR4259 MIR4268 MIR4269 MIR4270 MIR4276 MIR4278 MIR4279 MIR4281 MIR4285 MIR4287 MIR4288 MIR4289 MIR4293 MIR4295 MIR4296 MIR4300 MIR4300HG MIR4305 MIR4307HG MIR4314 MIR4322 MIR4421 MIR4422HG MIR4423
MIR4425 MIR4428 MIR4429 MIR4434 MIR4435-1 MIR4435-2 MIR4435-2HG MIR4437 MIR4438 MIR4439 MIR4440 MIR4447 MIR4449 MIR4452 MIR4453HG MIR4456 MIR4458HG MIR4462 MIR4463 MIR4466 MIR4470 MIR4472-1 MIR4472-2 MIR4477A MIR4479
MIR4482 MIR4487 MIR4488 MIR4492 MIR4494 MIR4497 MIR449C MIR4500HG MIR4503 MIR4505 MIR4510 MIR4512 MIR4513 MIR4514 MIR4515 MIR4518 MIR4519 MIR4521 MIR4522 MIR4525 MIR4526 MIR4530 MIR4531 MIR4533 MIR4536-1
MIR4540 MIR4634 MIR4637 MIR4638 MIR4645 MIR4648 MIR4650-1 MIR4650-2 MIR466 MIR4661 MIR4662A MIR4664 MIR4665 MIR4666A MIR4669 MIR4672 MIR4673 MIR4674 MIR4676 MIR4681 MIR4690 MIR4710 MIR4715 MIR4716 MIR4725
MIR4726 MIR4727 MIR4729 MIR4733 MIR4733HG MIR4734 MIR4736 MIR4740 MIR4742 MIR4752 MIR4754 MIR4756 MIR4757 MIR4767 MIR4777 MIR4783 MIR4787 MIR4795 MIR4799 MIR4802 MIR4804 MIR491 MIR4999 MIR505 MIR5087
MIR5091 MIR5092 MIR5093 MIR5094 MIR512-1 MIR5188 MIR5189 MIR5197 MIR532 MIR548AB MIR548AK MIR548AL MIR548AM MIR548AP MIR548AQ MIR548AU MIR548AW MIR548AZ MIR548C MIR548D1 MIR548F2 MIR548F3 MIR548G MIR548H2 MIR548H3
MIR548H5 MIR548M MIR548U MIR548X2 MIR549A MIR550A1 MIR550A2 MIR550B1 MIR554 MIR556 MIR5580 MIR5588 MIR562 MIR567 MIR5680 MIR5683 MIR5684 MIR5687 MIR5689 MIR5689HG MIR5690 MIR5691 MIR5695 MIR5696 MIR570
MIR5700 MIR5702 MIR5707 MIR5708 MIR574 MIR5787 MIR579 MIR583 MIR583HG MIR584 MIR587 MIR591 MIR596 MIR599 MIR601 MIR6068 MIR6071 MIR6075 MIR6076 MIR6077 MIR6081 MIR6089 MIR609 MIR6090 MIR6124
MIR6126 MIR6131 MIR615 MIR616 MIR618 MIR635 MIR638 MIR641 MIR6508 MIR6509 MIR6512 MIR661 MIR6720 MIR6731 MIR6737 MIR6744 MIR6745 MIR6747 MIR6753 MIR6768 MIR6775 MIR6781 MIR6782 MIR6790 MIR6797
MIR6811 MIR6813 MIR6815 MIR6821 MIR6827 MIR6853 MIR6860 MIR6864 MIR6870 MIR6871 MIR6882 MIR6892 MIR7-2 MIR7-3 MIR7-3HG MIR7111 MIR7153 MIR7155 MIR7156 MIR759 MIR760 MIR762 MIR762HG MIR764 MIR766
MIR770 MIR7845 MIR7848 MIR7850 MIR7853 MIR7973-1 MIR7974 MIR7977 MIR8074 MIR8077 MIR8078 MIR8082 MIR8089 MIR875 MIR885 MIR9-1 MIR9-1HG MIR9-3HG MIR924 MIR924HG MIR933 MIR938 MIR942 MIR99AHG MIRLET7A1
MIRLET7A1HG MIRLET7A2 MIRLET7C MIRLET7F1 MIRLET7I MIRLET7IHG MIS12 MIS18A MIS18A-AS1 MIS18BP1 MISFA MISO1 MISP MISP3 MITD1 MITF MIX23 MIXL1 MKI67 MKKS MKLN1 MKLN1-AS MKNK1 MKNK2 MKRN1
MKRN2 MKRN3 MKRN4P MKS1 MKX MLANA MLEC MLF1 MLF1-DT MLF2 MLH1 MLH3 MLKL MLLT1 MLLT10 MLLT10P2 MLLT3 MLLT6 MLNR MLPH MLST8 MLX MLXIP MLXIPL MLYCD
MMAB MMACHC MMADHC MMADHC-DT MMD MMD2 MME MMEL1 MMGT1 MMP10 MMP11 MMP12 MMP13 MMP14 MMP15 MMP16 MMP17 MMP19 MMP2 MMP24 MMP24OS MMP25 MMP26 MMP28 MMP3
MMP7 MMP9 MMRN1 MMRN2 MMS19 MMS22L MMUT MN1 MNAT1 MND1 MNDA MNMIP1 MNS1 MNT MNX1 MOAP1 MOB1A MOB1B MOB3A MOB3B MOB3C MOB4 MOCOS MOCS1 MOCS2
MOCS2-DT MOCS3 MOG MOGAT1 MOGAT2 MOGAT3 MOGS MOK MON1A MON1B MON2 MORC2 MORC3 MORC4 MORF4L1 MORF4L2 MORN1 MORN2 MORN3 MORN4 MORN5 MOSMO MOSPD1 MOSPD2 MOSPD3
MOV10 MOV10L1 MOXD1 MPC1 MPC2 MPDU1 MPDU1-AS1 MPDZ MPG MPHOSPH10 MPHOSPH10P1 MPHOSPH6 MPHOSPH8 MPHOSPH9 MPI MPIG6B MPLKIP MPND MPO MPP1 MPP2 MPP3 MPP4 MPP7 MPPE1
MPRIP MPST MPV17 MPV17L MPV17L2 MPV17L2P1 MPZ MPZL1 MPZL2 MPZL3 MR1 MRAP2 MRAS MRC2 MRE11 MREG MRFAP1 MRFAP1L1 MRFAP1L2 MRGBP MRGPRF MRGPRG-AS1 MRI1 MRM1 MRM2
MRM3 MRNIP MRNIP-DT MRO MROCKI MROH1 MROH5 MROH6 MROH7 MROH7-TTC4 MROH8 MRPL1 MRPL10 MRPL11 MRPL12 MRPL13 MRPL14 MRPL15 MRPL16 MRPL17 MRPL18 MRPL19 MRPL2 MRPL20 MRPL20-AS1
MRPL21 MRPL22 MRPL24 MRPL27 MRPL28 MRPL3 MRPL30 MRPL32 MRPL33 MRPL34 MRPL35 MRPL36 MRPL37 MRPL38 MRPL39 MRPL4 MRPL40 MRPL41 MRPL42 MRPL43 MRPL44 MRPL45 MRPL46 MRPL47 MRPL48
MRPL49 MRPL49P2 MRPL50 MRPL51 MRPL52 MRPL53 MRPL54 MRPL55 MRPL57 MRPL57P3 MRPL58 MRPL9 MRPS10 MRPS11 MRPS12 MRPS14 MRPS15 MRPS16 MRPS17 MRPS18A MRPS18B MRPS18C MRPS2 MRPS21 MRPS22
MRPS23 MRPS24 MRPS25 MRPS26 MRPS27 MRPS28 MRPS30 MRPS30-DT MRPS31 MRPS31P5 MRPS33 MRPS34 MRPS35 MRPS36P3 MRPS5 MRPS6 MRPS7 MRPS9 MRPS9-AS1 MRPS9-AS2 MRRF MRS2 MRTFA MRTFB MRTO4
MS4A14 MS4A15 MS4A3 MS4A4A MS4A4E MS4A6A MS4A6E MS4A7 MSANTD1 MSANTD2 MSANTD2-AS1 MSANTD3 MSANTD4 MSC MSC-AS1 MSGN1 MSH2 MSH3 MSH5 MSH5-SAPCD1 MSH6 MSI1 MSI2 MSI2-AS1 MSL1
MSL2 MSL3 MSL3P1 MSLN MSLNL MSMO1 MSMP MSN MSR1 MSRA MSRB1 MSRB2 MSRB3 MSS51 MST1 MST1L MST1R MSTO1 MSX1 MSX2 MT-ATP6 MT-ATP8 MT-CO1 MT-CO2 MT-CO3
MT-ND1 MT-ND2 MT-ND3 MT-ND4 MT-ND4L MT-ND5 MT-ND6 MT-RNR1 MT-RNR2 MT-TA MT-TC MT-TD MT-TE MT-TF MT-TG MT-TH MT-TI MT-TK MT-TL1 MT-TL2 MT-TM MT-TN MT-TP MT-TQ MT-TR
MT-TS1 MT-TS2 MT-TT MT-TV MT-TW MT-TY MT1A MT1E MT1F MT1X MT2A MTA1 MTA1-DT MTA2 MTA3 MTAP MTARC1 MTARC2 MTBP MTCH1 MTCH2 MTCL1 MTCL2 MTCL3 MTCO1P11
MTCO1P15 MTCO1P38 MTCO1P39 MTCO2P31 MTCO2P32 MTCO3P12 MTCO3P38 MTCO3P46 MTCP1 MTCYBP7 MTDH MTERF1 MTERF2 MTERF3 MTERF4 MTF1 MTF2 MTFMT MTFP1 MTFR1 MTFR1L MTFR2 MTG1 MTG2 MTHFD1
MTHFD1L MTHFD2 MTHFD2L MTHFD2P1 MTHFD2P7 MTHFR MTHFS MTHFSD MTIF2 MTIF3 MTLN MTM1 MTMR1 MTMR10 MTMR11 MTMR12 MTMR14 MTMR2 MTMR3 MTMR4 MTMR6 MTMR7 MTMR8 MTMR9 MTMR9LP
MTNAP1 MTND2P17 MTND2P23 MTND2P26 MTND3P17 MTND3P25 MTND3P8 MTND4LP16 MTND4LP17 MTND4LP30 MTND4P12 MTND4P29 MTND4P6 MTND5P11 MTND5P25 MTND5P28 MTND5P3 MTND5P31 MTND5P8 MTND6P13 MTNR1A MTO1 MTOR MTPAP MTPN
MTR MTRES1 MTRES1P1 MTREX MTRF1 MTRF1L MTRFR MTRR MTSS1 MTSS2 MTTP MTURN MTUS1 MTUS1-DT MTUS2 MTX1 MTX2 MTX3 MUC1 MUC12 MUC12-AS1 MUC13 MUC19 MUC3A MUC4
MUC6 MUCL1 MUL1 MUS81 MUSK MUTYH MVB12A MVB12B MVD MVK MVP MX1 MX2 MXD1 MXD3 MXD4 MXI1 MXRA5 MXRA7 MXRA8 MYADM MYB MYBBP1A MYBL1 MYBL2
MYBPC1 MYBPC2 MYBPH MYBPHL MYC MYCBP MYCBP2 MYCBP2-AS1 MYCBPAP MYCL MYCL-AS1 MYCN MYCNOS MYCNUT MYD88 MYDGF MYEF2 MYEOV MYG1 MYG1-AS1 MYH10 MYH11 MYH14 MYH15 MYH7
MYH7B MYH9 MYH9-DT MYHAS MYL1 MYL11 MYL12-AS1 MYL12A MYL12B MYL2 MYL3 MYL4 MYL5 MYL6 MYL6B MYL6B-AS1 MYL9 MYLIP MYLK MYLK3 MYMK MYNN MYO10 MYO15A MYO15B
MYO16 MYO18A MYO18B MYO19 MYO1A MYO1B MYO1C MYO1D MYO1D-DT MYO1E MYO1F MYO1G MYO1H MYO3A MYO3B MYO3B-AS1 MYO5A MYO5B MYO5C MYO6 MYO7A MYO9A MYO9B MYOC MYOCD
MYOF MYOM1 MYOM2 MYOM3 MYORG MYOZ1 MYOZ2 MYOZ3 MYPN MYPOP MYRF MYRF-AS1 MYRFL MYRIP MYSM1 MYT1L MYZAP MZB1 MZF1 MZT1 MZT2A MZT2B N4BP1 N4BP2 N4BP2L1
N4BP2L2 N4BP2L2-IT2 N4BP3 NAA10 NAA15 NAA16 NAA20 NAA25 NAA30 NAA35 NAA38 NAA40 NAA50 NAA50P2 NAA60 NAA80 NAAA NAALAD2 NAALADL2 NAALADL2-AS3 NAB1 NAB2 NABP1 NABP2 NACA
NACA4P NACAD NACAP2 NACAP6 NACC1 NACC2 NADK NADK2 NADK2-AS1 NADSYN1 NAE1 NAF1 NAGA NAGK NAGLU NAGPA NAGPA-AS1 NAGS NAIF1 NAIP NAIPP3 NALCN NALF1 NALF2 NALT1
NAMPT NAMPT-AS1 NANOG NANOS1 NANOS2 NANOS3 NANP NANS NAP1L1 NAP1L2 NAP1L3 NAP1L4 NAPA NAPB NAPEPLD NAPG NAPRT NAPSB NARF NARF-AS2 NARS1 NARS1P2 NARS2 NASP NAT1
NAT10 NAT14 NAT16 NAT2 NAT8 NAT9 NATD1 NAV1 NAV2 NAV2-AS3 NAV2-AS4 NAV2-AS5 NAV3 NAXD NAXD-AS1 NAXE NAXEP2 NBAS NBDY NBEA NBEAL1 NBEAL2 NBN NBPF1 NBPF11
NBPF12 NBPF14 NBPF15 NBPF19 NBPF25P NBPF26 NBPF3 NBPF9 NBR1 NBR2 NCALD NCAM1 NCAM1-AS2 NCAM2 NCAPD2 NCAPD2P1 NCAPD3 NCAPG NCAPG2 NCAPH NCAPH2 NCBP1 NCBP2 NCBP2AS2 NCBP2L
NCBP3 NCCRP1 NCDN NCEH1 NCF2 NCF4 NCK1 NCK1-DT NCK2 NCKAP1 NCKAP1L NCKAP5 NCKAP5-AS2 NCKAP5L NCKIPSD NCLN NCMAP NCOA1 NCOA2 NCOA3 NCOA4 NCOA5 NCOA6 NCOA7 NCOA7-AS1
NCOR1 NCOR2 NCR3LG1 NCS1 NCSTN NDC1 NDC80 NDE1 NDE1P2 NDEL1 NDFIP1 NDFIP2 NDFIP2-AS1 NDNF NDOR1 NDRG1 NDRG2 NDRG3 NDRG4 NDST1 NDST2 NDST3 NDST4 NDUFA1 NDUFA10
NDUFA11 NDUFA12 NDUFA13 NDUFA2 NDUFA3 NDUFA5 NDUFA6 NDUFA6-DT NDUFA7 NDUFA8 NDUFA9 NDUFAB1 NDUFAF1 NDUFAF2 NDUFAF3 NDUFAF4 NDUFAF5 NDUFAF6 NDUFAF7 NDUFAF8 NDUFB1 NDUFB10 NDUFB11 NDUFB2 NDUFB2-AS1
NDUFB3 NDUFB4 NDUFB4P10 NDUFB4P2 NDUFB4P9 NDUFB5 NDUFB6 NDUFB7 NDUFB8 NDUFB9 NDUFC1 NDUFC2 NDUFC2-KCTD14 NDUFS1 NDUFS2 NDUFS3 NDUFS4 NDUFS5 NDUFS6 NDUFS6P1 NDUFS7 NDUFS8 NDUFV1 NDUFV1-DT NDUFV2
NDUFV2-AS1 NDUFV3 NEAT1 NEB NEBL NECAB1 NECAB2 NECAB3 NECAP1 NECAP2 NECTIN1 NECTIN1-AS1 NECTIN2 NECTIN3 NECTIN4 NEDD1 NEDD4 NEDD4L NEDD8 NEDD8-MDP1 NEDD9 NEFH NEFL NEFM NEGR1
NEGR1-IT1 NEIL1 NEIL2 NEIL3 NEK1 NEK10 NEK11 NEK2 NEK2-DT NEK3 NEK4 NEK4P2 NEK5 NEK6 NEK7 NEK8 NEK9 NELFA NELFB NELFCD NELFE NELL1 NELL2 NEMF NEMP1
NEMP2 NEMP2-DT NENF NENFP3 NEO1 NEPRO-AS1 NES NET1 NETO2 NEU1 NEU3 NEU4 NEUID NEURL1 NEURL1-AS1 NEURL1B NEURL2 NEURL3 NEURL4 NEUROD2 NEUROD4 NEUROG1 NEUROG2 NEUROG2-AS1 NEUROG3
NEXN NEXN-AS1 NF1 NF1P6 NF2 NFAM1 NFASC NFAT5 NFATC1 NFATC2 NFATC2IP NFATC3 NFATC4 NFE2 NFE2L1 NFE2L1-DT NFE2L2 NFE2L3 NFE4 NFIA NFIA-AS1 NFIB NFIB-AS1 NFIC NFIL3
NFIX NFKB1 NFKB2 NFKBIA NFKBIB NFKBID NFKBIE NFKBIL1 NFKBIZ NFRKB NFS1 NFU1 NFX1 NFXL1 NFYA NFYB NFYC NGDN NGEF NGF NGFR NGFR-AS1 NGLY1 NGRN NHEJ1
NHERF1 NHERF2 NHLH2 NHLRC1 NHLRC2 NHLRC3 NHLRC4 NHP2 NHS NHSL1 NHSL2 NHSL3 NIBAN1 NIBAN2 NIBAN3 NICN1 NICOL1 NID1 NID2 NIF3L1 NIFK NIFK-AS1 NIFKP1 NIM1K NIN
NINJ1 NINJ2 NINJ2-AS1 NINL NIP7 NIPA1 NIPA2 NIPAL1 NIPAL2 NIPAL3 NIPAL4 NIPBL NIPSNAP1 NIPSNAP2 NIPSNAP3A NIPSNAP3B NISCH NIT1 NIT2 NKAIN1 NKAIN2 NKAIN4 NKAP NKAPD1 NKAPP1
NKD1 NKD2 NKG7 NKILA NKIRAS1 NKIRAS2 NKPD1 NKRF NKTR NKX1-1 NKX2-1 NKX2-2 NKX2-5 NKX3-1 NKX3-2 NKX6-1 NKX6-2 NKX6-3 NLE1 NLGN1 NLGN1-AS1 NLGN2 NLGN4X NLK NLN
NLRC4 NLRC5 NLRP1 NLRP10 NLRP12 NLRP14 NLRP2 NLRP3 NLRP4 NLRP6 NLRP7 NLRX1 NMBR NMD3 NME1 NME1-NME2 NME2 NME2P2 NME3 NME4 NME5 NME6 NME7 NME9 NMI
NMNAT1 NMNAT2 NMNAT3 NMRAL1 NMRAL2P NMRK1 NMRK2 NMT1 NMT2 NMU NMUR1 NNMT NNT NOA1 NOAZFP NOB1 NOC2L NOC2LP1 NOC3L NOC4L NOCT NOD1 NOD2 NODAL NOG
NOL10 NOL11 NOL12 NOL3 NOL4 NOL4L NOL6 NOL7 NOL8 NOL9 NOLC1 NOM1 NOMO1 NOMO2 NOMO3 NONO NOP10 NOP14 NOP16 NOP2 NOP35P1 NOP53 NOP53-AS1 NOP56 NOP56P2
NOP58 NOP9 NOPCHAP1 NORAD NOS1 NOS1AP NOS2 NOS2P4 NOS3 NOSIP NOSTRIN NOTCH1 NOTCH2 NOTCH2NLA NOTCH2P1 NOTCH3 NOTCH4 NOTUM NOVA1 NOVA1-DT NOVA2 NOX1 NOX3 NOX4 NOX4P1
NOX5 NOXA1 NOXO1 NPAS1 NPAS2 NPAS3 NPAT NPBWR2 NPC1 NPC2 NPDC1 NPEPPS NPEPPSP1 NPFFR2 NPHP1 NPHP3 NPHP3-ACAD11 NPHP3-AS1 NPHP4 NPHS1 NPHS2 NPIPB2 NPIPB8 NPL NPLOC4
NPM1 NPM1P36 NPM1P52 NPM2 NPM3 NPNT NPPA-AS1 NPPB NPPC NPR1 NPR2 NPR3 NPRL2 NPRL3 NPTN NPTX1 NPTX2 NPTXR NPW NPY1R NPY5R NQO1 NQO1-AS1 NQO1-DT NQO2
NQO2-AS1 NR0B1 NR0B2 NR1D1 NR1D2 NR1H2 NR1H3 NR1H4 NR1I2 NR1I3 NR2C1 NR2C2 NR2C2AP NR2E1 NR2E3 NR2F1 NR2F1-AS1 NR2F2 NR2F2-AS1 NR2F6 NR3C1 NR3C1P1 NR3C2 NR4A1 NR4A1AS
NR4A2 NR4A3 NR5A1 NR5A2 NR6A1 NRAD1 NRARP NRAS NRAV NRBF2 NRBP1 NRBP2 NRCAM NRDC NRDE2 NREP NRF1 NRG1 NRG2 NRG3 NRG4 NRGN NRIP1 NRIP3 NRIP3-DT
NRK NRL NRM NRN1 NRN1L NRP1 NRP2 NRROS NRSN1 NRSN2 NRSN2-AS1 NRTN NRXN1 NRXN1-DT NRXN2 NRXN3 NSA2 NSD1 NSD2 NSD3 NSDHL NSF NSFL1C NSG1 NSG2
NSL1 NSMAF NSMCE1 NSMCE1-DT NSMCE2 NSMCE3 NSMCE4A NSMF NSRP1 NSUN2 NSUN3 NSUN4 NSUN5 NSUN6 NSUN7 NT5C NT5C2 NT5C3A NT5C3B NT5DC1 NT5DC2 NT5DC3 NT5DC4 NT5E NT5M
NTAN1 NTAN1P2 NTAN1P3 NTAQ1 NTF3 NTF4 NTHL1 NTM NTMT1 NTMT2 NTN1 NTN4 NTNG1 NTNG2 NTPCR NTRAS NTRK1 NTRK2 NTRK3 NTS NTSR1 NUAK1 NUAK2 NUB1 NUBP1
NUBP2 NUBPL NUCB1 NUCB1-AS1 NUCB2 NUCKS1 NUCLEOLIN NUDC NUDCD1 NUDCD2 NUDCD3 NUDT1 NUDT10 NUDT11 NUDT12 NUDT13 NUDT14 NUDT15 NUDT16 NUDT16-DT NUDT16L1 NUDT17 NUDT18 NUDT19 NUDT19P5
NUDT2 NUDT21 NUDT22 NUDT3 NUDT4 NUDT5 NUDT6 NUDT7 NUDT8 NUDT9 NUF2 NUFIP1 NUFIP2 NUGGC NUMA1 NUMA1-AS1 NUMBL NUP107 NUP133 NUP153 NUP155 NUP160 NUP188 NUP205 NUP210
NUP210L NUP214 NUP35 NUP37 NUP42 NUP43 NUP50 NUP50-DT NUP54 NUP58 NUP62 NUP85 NUP88 NUP93 NUP93-DT NUP98 NUPR1 NUS1 NUSAP1 NUTF2 NUTF2P6 NUTM1 NUTM2A-AS1 NUTM2B-AS1 NVL
NWD1 NXF1 NXN NXNL2 NXPE2 NXPE3 NXPH1 NXPH2 NXPH3 NXPH4 NXT1 NXT2 NYAP1 NYAP2 NYNRIN NYX OAF OARD1 OAS1 OAS2 OAS3 OASL OASL2P OAT OAZ1
OAZ2 OAZ3 OBI1 OBSCN-AS1 OBSL1 OCA2 OCEL1 OCIAD1 OCIAD2 OCLN OCRL OCSTAMP ODAD1 ODAD3 ODAD4 ODAM ODAPH ODC1 ODF2 ODF2L ODF4 ODR4 OFD1 OGA OGDH
OGDHL OGFOD1 OGFOD2 OGFOD3 OGFR OGFR-AS1 OGFRL1 OGG1 OGN OGT OIP5 OIP5-AS1 OLA1 OLA1P2 OLAH OLFM1 OLFM2 OLFM3 OLFML1 OLFML2A OLFML2B OLFML3 OLIG1 OLIG2 OLIG3
OLMALINC OLR1 OMA1 OMD ONECUT1 ONECUT2 ONECUT3 OOEP OOEPP2 OOSP1P1 OPA1 OPA3 OPHN1 OPLAH OPN3 OPN4 OPN5 OPRD1 OPRK1 OPRL1 OPRM1 OPTN OR10AA1P OR10J6P OR12D3
OR13C1P OR13C2 OR13J1 OR14J1 OR1AB1P OR1F1 OR1F2P OR1N2 OR1X1P OR1X5P OR2B3 OR2B8 OR2F2 OR2G6 OR2L3 OR2M2 OR2T10 OR2W1-AS1 OR2W2P OR2W4P OR2Y1 OR4C12 OR4D10 OR4D6 OR4F15
OR4K2 OR4X2 OR51G1 OR51I2 OR51M1 OR52L1 OR52N4 OR5B2 OR5BB1P OR5BN2P OR5D3 OR5H5P OR5M4P OR5P2 OR5P4P OR6C6 OR6C70 OR6P1 OR7A17 OR7A19P OR7A5 OR7C1 OR7E14P OR8A2P OR8B6P
OR8K3 OR8Q1P ORAI1 ORAI2 ORAI3 ORC1 ORC2 ORC3 ORC4 ORC5 ORC6 ORM1 ORMDL1 ORMDL1P1 ORMDL2 ORMDL3 OS9 OSBP OSBP2 OSBPL10 OSBPL11 OSBPL1A OSBPL3 OSBPL5 OSBPL6
OSBPL7 OSBPL8 OSBPL9 OSCAR OSCP1 OSER1 OSER1-DT OSGEP OSGEPL1 OSGEPL1-AS1 OSGIN1 OSGIN2 OSM OSMR OSR1 OSR2 OST4 OSTC OSTF1 OSTM1 OTOA OTOF OTOGL OTOP2 OTUB1
OTUB2 OTUD1 OTUD3 OTUD4 OTUD5 OTUD6B OTUD6B-AS1 OTUD7A OTUD7B OTULIN OTULIN-DT OTULINL OTX1 OTX2 OTX2-AS1 OVCA2 OVGP1 OVOL1 OVOL2 OVOS2P OXA1L OXA1L-DT OXCT1 OXLD1 OXNAD1
OXR1 OXSM OXSR1 OXTR P2RX1 P2RX2 P2RX4 P2RX5 P2RX5-TAX1BP3 P2RX6 P2RY1 P2RY10 P2RY11 P2RY12 P2RY13 P2RY14 P2RY2 P2RY6 P2RY8 P3H1 P3H2 P3H2-AS1 P3H3 P3H4 P4HA1
P4HA2 P4HA2-AS1 P4HA3 P4HA3-AS1 P4HB P4HTM PA2G4 PAAF1 PABIR1 PABIR2 PABIR3 PABPC1 PABPC1L PABPC4 PABPC4L PABPC5 PABPC5-AS1 PABPN1 PABPN1L PACC1 PACRG PACRG-AS1 PACRGL PACS1 PACS2
PACSIN1 PACSIN2 PACSIN3 PADI1 PADI2 PADI4 PAEP PAF1 PAFAH1B1 PAFAH1B2 PAFAH1B3 PAFAH2 PAG1 PAGE4P1 PAGR1 PAH PAICS PAIP1 PAIP2 PAIP2B PAK1 PAK1IP1 PAK2 PAK3 PAK4
PAK5 PALB2 PALD1 PALLD PALM PALM2 PALM2AKAP2 PALM3 PALMD PALS1 PALS2 PAM PAM16 PAMR1 PAN2 PAN3 PANK1 PANK1-AS1 PANK2 PANK3 PANK4 PANO1 PANX1 PANX2 PAOX
PAPLN PAPOLA PAPOLG PAPPA PAPPA2 PAPSS1 PAPSS2 PAQR3 PAQR4 PAQR5 PAQR5-DT PAQR6 PAQR7 PAQR8 PAQR9 PAQR9-AS1 PARAIL PARD3 PARD3B PARD6A PARD6B PARD6G PARD6G-AS1 PARG PARGP1
PARK7 PARL PARLP1 PARM1 PARN PARP1 PARP10 PARP11 PARP12 PARP14 PARP15 PARP16 PARP2 PARP3 PARP4 PARP6 PARP8 PARP9 PARPBP PARS2 PARVA PARVB PARVG PASK PATJ
PATL1 PATL1-DT PATL2 PATZ1 PAWR PAWRP1 PAX1 PAX2 PAX3 PAX5 PAX6 PAX8 PAX8-AS1 PAX9 PAXBP1 PAXBP1-AS1 PAXIP1 PAXIP1-DT PBDC1 PBK PBLD PBRM1 PBX1 PBX1-AS1 PBX2
PBX3 PBX4 PBXIP1 PC PCARE PCAT19 PCAT7 PCBD1 PCBD2 PCBP1 PCBP1-AS1 PCBP2 PCBP2-OT1 PCBP3 PCBP4 PCCA PCCB PCDH1 PCDH10 PCDH10-DT PCDH12 PCDH15 PCDH17 PCDH18 PCDH19
PCDH20 PCDH7 PCDH8 PCDH9 PCDH9-AS2 PCDHA1 PCDHA10 PCDHA12 PCDHA13 PCDHA2 PCDHA3 PCDHA4 PCDHA5 PCDHA6 PCDHA7 PCDHA8 PCDHA9 PCDHAC1 PCDHAC2 PCDHB10 PCDHB11 PCDHB12 PCDHB13 PCDHB14 PCDHB16
PCDHB17P PCDHB2 PCDHB3 PCDHB4 PCDHB5 PCDHB6 PCDHB7 PCDHB8 PCDHB9 PCDHGA1 PCDHGA10 PCDHGA11 PCDHGA12 PCDHGA4 PCDHGA6 PCDHGA7 PCDHGB1 PCDHGB2 PCDHGB6 PCDHGB7 PCDHGB9P PCDHGC3 PCDHGC4 PCED1A PCED1B
PCED1B-AS1 PCF11 PCGEM1 PCGF1 PCGF2 PCGF3 PCGF3-AS1 PCGF3-AS2 PCGF5 PCGF6 PCID2 PCIF1 PCK2 PCLAF PCLO PCM1 PCMT1 PCMTD1 PCMTD2 PCNA PCNAP4 PCNP PCNT PCNX1 PCNX2
PCNX3 PCNX4 PCNX4-DT PCOLCE PCOLCE-AS1 PCOLCE2 PCOTH PCSK1 PCSK1N PCSK2 PCSK4 PCSK5 PCSK6 PCSK6-AS1 PCSK7 PCTP PCYOX1 PCYOX1L PCYT1A PCYT1B PCYT2 PDAP1 PDC-AS1 PDCD1 PDCD10
PDCD11 PDCD1LG2 PDCD2 PDCD2L PDCD2P1 PDCD4 PDCD5 PDCD6 PDCD6IP PDCD6IPP2 PDCD7 PDCL PDCL3 PDCL3P6 PDE11A PDE11A-AS1 PDE1A PDE1B PDE1C PDE2A PDE2A-AS1 PDE3A PDE3B PDE4A PDE4B
PDE4C PDE4D PDE4D-AS1 PDE4DIP PDE4DIPP6 PDE5A PDE6B PDE6D PDE7A PDE7B PDE7B-AS1 PDE8A PDE8B PDE9A PDF PDGFA PDGFA-DT PDGFB PDGFC PDGFD PDGFRA PDGFRB PDHA1 PDHA1P1 PDHB
PDHX PDIA2 PDIA3 PDIA4 PDIA5 PDIA6 PDIK1L PDK1 PDK2 PDK3 PDK4 PDLIM1 PDLIM2 PDLIM3 PDLIM4 PDLIM5 PDLIM7 PDP1 PDP2 PDPK1 PDPN PDPR PDPR2P PDRG1 PDS5A
PDS5B PDSS1 PDSS2 PDXDC1 PDXDC2P PDXDC2P-NPIPB14P PDXK PDXP PDXP-DT PDYN-AS1 PDZD11 PDZD2 PDZD4 PDZD7 PDZD8 PDZD9 PDZK1 PDZK1IP1 PDZPH1P PDZRN3 PEA15 PEAK1 PEAK3 PEBP1 PEBP4
PECAM1 PECR PEDS1 PEDS1-UBE2V1 PEF1 PEG10 PEG13 PEG3 PELATON PELI1 PELI2 PELI3 PELO PELO-AS1 PELP1 PELP1-DT PEMT PENK PENK-AS1 PEPD PER1 PER2 PER3 PERM1 PERP
PES1 PET100 PET117 PEX1 PEX10 PEX11A PEX11B PEX11G PEX12 PEX13 PEX14 PEX16 PEX19 PEX2 PEX26 PEX3 PEX39 PEX5 PEX5L PEX5L-AS2 PEX6 PEX7 PFAS PFDN1 PFDN2
PFDN4 PFDN5 PFDN6 PFKFB2 PFKFB3 PFKFB3-AS1 PFKFB4 PFKL PFKM PFKP PFKP-DT PFN1 PFN2 PFN4 PFPLP PGAM1 PGAM1P5 PGAM5 PGAP1 PGAP2 PGAP3 PGAP4 PGAP6 PGBD1 PGBD2
PGBD4 PGBD5 PGC PGCKA1 PGD PGF PGGHG PGGT1B PGK1 PGLS PGLS-DT PGLYRP2 PGLYRP4 PGM1 PGM2 PGM2L1 PGM3 PGM5 PGM5P2 PGP PGPEP1 PGR PGRMC1 PGRMC2 PGS1
PHACTR1 PHACTR2 PHACTR3 PHACTR4 PHAF1 PHAX PHB1 PHB2 PHC1 PHC2 PHC3 PHETA1 PHEX PHEX-AS1 PHF1 PHF10 PHF11 PHF12 PHF13 PHF14 PHF19 PHF2 PHF20 PHF20L1 PHF21A
PHF21B PHF23 PHF24 PHF3 PHF5A PHF6 PHF7 PHF8 PHGDH PHGR1 PHIP PHKA1 PHKA2 PHKB PHKG1 PHKG2 PHLDA1 PHLDA1-AS1 PHLDA2 PHLDA3 PHLDB1 PHLDB2 PHLDB3 PHLPP1 PHLPP2
PHOSPHO1 PHOSPHO2 PHOX2B PHPT1 PHRF1 PHTF1 PHTF2 PHYH PHYHD1 PHYHIP PHYHIPL PHYKPL PI15 PI16 PI3 PI4K2A PI4K2B PI4KA PI4KB PIANP PIAS1 PIAS2 PIAS3 PIAS4 PIBF1
PICALM PICART1 PICK1 PICSAR PID1 PIDD1 PIERCE1 PIERCE2 PIEZO1 PIEZO2 PIF1 PIGA PIGB PIGBOS1 PIGC PIGF PIGFP3 PIGG PIGH PIGK PIGL PIGM PIGN PIGO PIGO-AS1
PIGP PIGQ PIGS PIGT PIGU PIGV PIGW PIGX PIGZ PIH1D1 PIH1D2 PIK3AP1 PIK3C2A PIK3C2B PIK3C2G PIK3C3 PIK3CA PIK3CA-DT PIK3CB PIK3CD PIK3CD-AS1 PIK3CD-AS2 PIK3CG PIK3IP1 PIK3R1
PIK3R2 PIK3R3 PIK3R4 PIK3R5 PIK3R5-DT PIKFYVE PILRA PIM1 PIM2 PIM3 PIMREG PIN1 PIN1-DT PIN4 PINK1 PINLYP PINX1 PIP4K2A PIP4K2B PIP4K2C PIP4P1 PIP4P2 PIP5K1A PIP5K1B PIP5K1C
PIP5KL1 PIPOX PIR PIRAT1 PISD PISRT1 PITHD1 PITPNA PITPNA-AS1 PITPNB PITPNC1 PITPNM1 PITPNM2 PITPNM3 PITRM1 PITX1 PITX1-AS1 PITX2 PITX3 PIWIL1 PIWIL2 PIWIL4 PIWIL4-AS1 PJA1 PJA2
PJVK PKD1 PKD1L1 PKD1L2 PKD1L3 PKD1P6 PKD2 PKD2L2 PKDCC PKHD1L1 PKIA PKIB PKIG PKM PKMP3 PKMYT1 PKN1 PKN2 PKN2-AS1 PKN3 PKNOX1 PKNOX2 PKNOX2-DT PKP1 PKP2
PKP3 PKP4 PKP4-AS1 PLA2G12A PLA2G12B PLA2G15 PLA2G1B PLA2G2D PLA2G4A PLA2G4B PLA2G4C PLA2G4D PLA2G4E-AS1 PLA2G6 PLA2G7 PLA2R1 PLAA PLAAT1 PLAAT3 PLAAT4 PLAC1 PLAC8 PLAC9 PLAC9P1 PLAG1
PLAGL1 PLAGL2 PLAT PLAU PLAUR PLB1 PLBD1 PLBD1-AS1 PLBD2 PLCB1-IT1 PLCB2 PLCB3 PLCB4 PLCD1 PLCD3 PLCD4 PLCE1 PLCE1-AS1 PLCE1-AS2 PLCG1 PLCG1-AS1 PLCH1 PLCH1-AS1 PLCH2 PLCL1
PLCL2 PLCXD1 PLCXD2 PLCXD3 PLD1 PLD2 PLD3 PLD4 PLD5 PLD6 PLEC PLEK PLEK2 PLEKHA1 PLEKHA2 PLEKHA3 PLEKHA4 PLEKHA5 PLEKHA6 PLEKHA7 PLEKHA8 PLEKHA8P1 PLEKHB1 PLEKHB2 PLEKHD1
PLEKHF1 PLEKHF2 PLEKHG1 PLEKHG2 PLEKHG3 PLEKHG4 PLEKHG4B PLEKHG5 PLEKHG6 PLEKHG7 PLEKHH1 PLEKHH2 PLEKHH3 PLEKHJ1 PLEKHM1 PLEKHM1P1 PLEKHM2 PLEKHM3 PLEKHN1 PLEKHO1 PLEKHO2 PLEKHS1 PLG PLGRKT PLIN2
PLIN3 PLIN5 PLK1 PLK2 PLK3 PLK4 PLK5 PLLP PLOD1 PLOD2 PLOD3 PLP1 PLP2 PLPBP PLPP1 PLPP2 PLPP3 PLPP4 PLPP5 PLPP6 PLPP7 PLPPR1 PLPPR2 PLPPR3 PLPPR4
PLPPR5 PLRG1 PLS1 PLS3 PLS3-AS1 PLSCR1 PLSCR2 PLSCR3 PLSCR4 PLSCR5 PLTP PLVAP PLXDC1 PLXDC2 PLXNA1 PLXNA2 PLXNA3 PLXNA4 PLXNB1 PLXNB2 PLXNB3 PLXNC1 PLXND1 PM20D2 PMAIP1
PMCH PMEL PMEPA1 PMF1 PMF1-BGLAP PMFBP1 PML PMM1 PMP22 PMPCA PMPCB PMS1 PMS2 PMS2CL PMS2P3 PMS2P4 PMS2P7 PMVK PNCK PNISR PNKD PNKP PNLIPRP1 PNLIPRP3 PNMA1
PNMA2 PNMA3 PNMA8A PNMA8B PNMA8C PNMT PNN PNN-AS1 PNO1 PNOC PNP PNPLA1 PNPLA2 PNPLA3 PNPLA4 PNPLA6 PNPLA7 PNPLA8 PNPO PNPT1 PNRC1 PNRC1-DT PNRC2 POC1A POC1B-GALNT4
POC5 PODNL1 PODXL POFUT1 POFUT2 POFUT3 POFUT4 POGK POGLUT1 POGLUT2 POGLUT3 POGZ POLA1 POLA2 POLB POLD1 POLD2 POLD3 POLD4 POLDIP2 POLDIP3 POLE POLE2 POLE3 POLE4
POLE4P1 POLG POLG-DT POLG2 POLH POLI POLK POLL POLM POLN POLQ POLR1A POLR1B POLR1C POLR1E POLR1F POLR1G POLR1H POLR1HASP POLR2B POLR2C POLR2D POLR2E POLR2F POLR2F-AS1
POLR2G POLR2H POLR2I POLR2J POLR2J2 POLR2J2-UPK3BL1 POLR2J3-UPK3BL2 POLR2J4 POLR2K POLR2L POLR2LP1 POLR2M POLR3A POLR3B POLR3C POLR3D POLR3E POLR3F POLR3G POLR3GL POLR3H POLR3K POLRMT POM121 POM121C
POM121L2 POMGNT1 POMGNT2 POMK POMP POMT1 POMT2 POMZP3 PON1 PON2 POP1 POP4 POP5 POP7 POPDC1 POPDC1-AS1 POPDC2 POPDC3 POR PORCN PORCN-DT POT1 POTEF POU2AF1 POU2AF2
POU2AF3 POU2F1 POU2F2 POU2F3 POU3F1 POU3F3 POU4F1 POU4F2 POU5F1B POU6F1 POU6F2 PPA1 PPA2 PPAN PPAN-P2RY11 PPARA PPARD PPARG PPARGC1A PPARGC1B PPAT PPBPP1 PPBPP2 PPCDC PPCS
PPDPF PPEF1 PPEF1-AS1 PPFIA1 PPFIA1P1 PPFIA2 PPFIA2-AS1 PPFIA3 PPFIA4 PPFIBP1 PPFIBP2 PPHLN1 PPIA PPIAP27 PPIAP28 PPIAP46 PPIAP63 PPIAP68 PPIAP76 PPIAP84 PPIAP93 PPIB PPIC PPID PPIE
PPIEL PPIF PPIG PPIH PPIL1 PPIL2 PPIL3 PPIL4 PPIL6 PPIP5K2 PPL PPM1A PPM1AP1 PPM1B PPM1D PPM1E PPM1F PPM1G PPM1H PPM1J PPM1K PPM1K-DT PPM1L PPM1M PPM1N
PPME1 PPOX PPP1CA PPP1CB PPP1CC PPP1R10 PPP1R11 PPP1R12A PPP1R12A-AS1 PPP1R12B PPP1R12C PPP1R13B PPP1R13B-DT PPP1R13L PPP1R14A PPP1R14B PPP1R14B-AS1 PPP1R14C PPP1R15A PPP1R15B PPP1R16A PPP1R16B PPP1R18 PPP1R1A PPP1R1B
PPP1R1C PPP1R2 PPP1R21 PPP1R26 PPP1R26-AS1 PPP1R27 PPP1R35 PPP1R35-AS1 PPP1R36 PPP1R37 PPP1R3B PPP1R3C PPP1R3D PPP1R3E PPP1R3F PPP1R3G PPP1R42 PPP1R7 PPP1R8 PPP1R9A PPP1R9B PPP2CA PPP2CB PPP2R1A PPP2R1B
PPP2R2A PPP2R2B PPP2R2C PPP2R2D PPP2R3A PPP2R3B PPP2R3C PPP2R5A PPP2R5B PPP2R5C PPP2R5CP PPP2R5D PPP2R5E PPP3CA PPP3CA-DT PPP3CB PPP3CB-AS1 PPP3CC PPP3R1 PPP4C PPP4R1 PPP4R2 PPP4R3A PPP4R3B PPP4R3B-DT
PPP4R4 PPP5C PPP5D1P PPP6C PPP6R1 PPP6R2 PPP6R3 PPRC1 PPT1 PPT2 PPT2-EGFL8 PPTC7 PPWD1 PQBP1 PRAC1 PRAC2 PRADC1 PRAF2 PRAG1 PRAME PRAME-AS PRANCR PRC1 PRCC PRCD
PRCP PRDM1 PRDM10 PRDM10-DT PRDM11 PRDM12 PRDM14 PRDM15 PRDM16 PRDM16-DT PRDM2 PRDM4 PRDM5 PRDM6 PRDM6-AS1 PRDM7 PRDM8 PRDM8-AS1 PRDX1 PRDX2 PRDX3 PRDX3P3 PRDX4 PRDX5 PRDX6
PREB PRECSIT PRELID1 PRELID1P7 PRELID2 PRELID3A PRELID3B PRELID3BP4 PRELID3BP5 PRELP PREP PREPL PREX1 PREX2 PRG4 PRH1 PRH1-PRR4 PRICKLE1 PRICKLE2 PRICKLE2-AS3 PRICKLE2-DT PRICKLE3 PRICKLE4 PRIM1 PRIM2
PRIMA1 PRIMPOL PRKAA1 PRKAA2 PRKAB1 PRKAB1-AS1 PRKAB2 PRKACA PRKACB PRKAG1 PRKAG2 PRKAG3 PRKAR1A PRKAR1B PRKAR1B-AS1 PRKAR2A PRKAR2A-AS1 PRKAR2B PRKCA PRKCB PRKCD PRKCE PRKCG PRKCH PRKCH-AS1
PRKCI PRKCQ PRKCQ-AS1 PRKCSH PRKCZ PRKCZ-DT PRKD1 PRKD2 PRKD3 PRKD3-DT PRKDC PRKG1 PRKG1-AS1 PRKG2-AS1 PRKN PRKRA PRKRIP1 PRKX PRL PRLHR PRLR PRM3 PRMT1 PRMT2 PRMT2IP
PRMT3 PRMT5 PRMT5-DT PRMT6 PRMT7 PRMT8 PRMT9 PRNCR1 PRNP PRNT PRO1804 PROB1 PROC PROCA1 PROCR PRODHLP PROK2 PROKR1 PROKR2 PROM1 PROM2 PRORP PRORSD1P PROS1 PROSER1
PROSER2 PROSER2-AS1 PROSER3 PROX1 PROX1-AS1 PROZ PRP4K PRPF18 PRPF19 PRPF3 PRPF31 PRPF38A PRPF38B PRPF39 PRPF39-DT PRPF4 PRPF40A PRPF40B PRPF6 PRPF8 PRPH PRPS1 PRPS1L1 PRPS2 PRPSAP1
PRPSAP2 PRR11 PRR12 PRR13 PRR14 PRR14L PRR15 PRR15L PRR16 PRR18 PRR19 PRR29 PRR3 PRR35 PRR36 PRR4 PRR5 PRR5-ARHGAP8 PRR5L PRR7 PRRC1 PRRC2A PRRC2B PRRC2C PRRG1
PRRG2 PRRG3 PRRG4 PRRT1 PRRT1B PRRT2 PRRT3 PRRT3-AS1 PRRT4 PRRX1 PRRX2 PRSS12 PRSS16 PRSS21 PRSS22 PRSS23 PRSS27 PRSS30P PRSS35 PRSS36 PRSS48 PRSS51 PRSS56 PRSS8 PRTFDC1
PRTG PRTN3 PRUNE1 PRUNE2 PRX PRXL2A PRXL2B PRXL2C PSAP PSAT1 PSCA PSD PSD2 PSD2-AS1 PSD3 PSD3-AS1 PSD4 PSEN1 PSEN2 PSENEN PSG11 PSG4 PSG6 PSG8 PSIP1
PSKH1 PSKH2 PSMA1 PSMA2 PSMA2P3 PSMA3 PSMA3-AS1 PSMA4 PSMA5 PSMA6 PSMA7 PSMB1 PSMB10 PSMB2 PSMB3 PSMB4 PSMB5 PSMB6 PSMB7 PSMB8 PSMB8-AS1 PSMB9 PSMC1 PSMC1P5 PSMC1P8
PSMC2 PSMC3 PSMC3IP PSMC4 PSMC5 PSMC6 PSMD1 PSMD10 PSMD10P3 PSMD11 PSMD12 PSMD12P1 PSMD13 PSMD14 PSMD14-DT PSMD2 PSMD3 PSMD4 PSMD5 PSMD6 PSMD7 PSMD7-DT PSMD8 PSMD9 PSME1
PSME2 PSME2P3 PSME3 PSME3IP1 PSME4 PSMF1 PSMG1 PSMG2 PSMG3 PSMG3-AS1 PSMG4 PSORS1C1 PSORS1C2 PSPC1 PSPH PSRC1 PSTK PSTPIP1 PSTPIP2 PTAFR PTAR1 PTBP1 PTBP2 PTBP3 PTCD1
